KSR2 (kinase suppressor of ras 2)
Homo sapiens, KEA3, STRING library

Content: functional partners from STRING

Associated proteins (1199):
A1BG-AS1, ABCA12, ABCA13, ABCC8, ABHD12, ABI1, ABI2, ABI3, ABRAXAS2, ACBD7, ACER1, ACER2, ACER3, ACSL6, ACTL6B, AFF4, AGAP2, AGGF1, AGK, AGRN, AGTRAP, AHCY, AHCYL1, AHCYL2, AKAP9,
ALG1, ALG11, ALG1L1P, ALG1L2, ALG2, ALMS1, AMH, ANAPC7, ANK2, ANK3, ANKFY1, ANKHD1, ANKRD17, ANKRD27, ANKS1B, AP3B1, AP3B2, APBA1, APBB1IP, APC, APC2, APOA1, ARAF, ARF1, ARF3,
ARF4, ARF5, ARF6, ARFGEF1, ARFGEF2, ARHGAP26, ARHGAP39, ARHGEF2, ARID2, ARL1, ARL10, ARL11, ARL13B, ARL14, ARL15, ARL16, ARL17A, ARL17B, ARL3, ARL4A, ARL4C, ARL4D, ARL5A, ARL5B, ARL5C,
ARL6, ARL8A, ARL8B, ARL9, ARRB1, ARRB2, ARRDC3, ASAH2B, ASB12, ASB2, ATAD2B, ATAD3B, ATCAY, ATG7, ATIC, ATN1, ATOH1, ATP2B2, ATP2B3, ATP7A, ATP8A2, ATR, ATXN2, ATXN2L, AXIN1,
AXIN2, AZI2, BAIAP2, BAK1, BARHL1, BARHL2, BARX1, BARX2, BCL2L11, BCL2L12, BDNF, BIRC6, BMP10, BMP15, BMP2, BMP3, BMP4, BMP5, BMP6, BMP7, BMP8A, BMP8B, BOLA2, BOLA2B, BPTF,
BRAF, BRAP, BRCC3, BRS3, BTG1, BTRC, BUB1B-PAK6, CA10, CA4, CA5A, CABP1, CACNA1A, CACNA1B, CACNA1D, CACNA1E, CADM2, CALB1, CALM1, CALML5, CALN1, CAMK2A, CAMK2B, CAMKK2, CAPRIN1, CASK,
CASKIN1, CASKIN2, CBL, CBLB, CBLC, CD4, CDC34, CDC37, CDC42, CDH17, CDH22, CDK19, CDK4, CDK5R1, CDK5R2, CDK8, CDKN2A, CECR2, CELF3, CELF4, CELF5, CEP95, CERK, CERS1, CFL1,
CFL2, CHGA, CHKA, CHKB, CISH, CKAP4, CLCN6, CLIP4, CLVS2, CNKSR1, CNKSR2, CNKSR3, CNTN2, COPS6, CPEB1, CPLANE2, CPNE6, CREB5, CRHR1, CRK, CRKL, CRLF1, CSK, CSNK2A1, CSNK2A2,
CSNK2A3, CSNK2B, CTCF, CTNNB1, CTTNBP2, CXCL8, CYP21A2, CYP24A1, CYP27B1, CYP46A1, CYTH1, CYTH2, CYTH3, CYTH4, CYTIP, DAAM1, DBX1, DBX2, DEPTOR, DERL1, DERL2, DERL3, DIDO1, DIPK2B, DIRAS1,
DIRAS2, DIRAS3, DLG1, DLG2, DLG3, DLG4, DLG5, DLGAP1, DMC1, DNAJC10, DNAJC12, DNAJC27, DNAJC6, DOC2A, DOCK1, DOCK2, DOCK3, DOCK4, DOCK5, DOK1, DOK2, DOK3, DOK4, DOK5, DOK6,
DOK7, DPP6, DSTN, DUSP10, DUSP14, DUSP26, DUSP4, DUSP6, DVL1, DVL2, DVL3, DYRK1B, DYRK2, EDNRA, EFNA1, EFNA2, EFNA3, EFNA4, EFNA5, EFNB1, EFNB2, EFNB3, EGFLAM, EGFR, EIF4E1B,
ELAVL2, EMP1, EPHX4, ERAS, ERBB2, ERBB3, ERBB4, ERLEC1, ESRP1, ESYT3, ETNK1, ETNK2, ETV5, ETV6, EXOC6B, EYS, FAAH2, FAM114A2, FAM131B, FAM174C, FAM9C, FAT2, FAT3, FBXL15, FBXL19,
FBXW11, FGA, FGB, FGF2, FGG, FKBP10, FKBP11, FKBP14, FKBP15, FKBP1A, FKBP1B, FKBP1C, FKBP2, FKBP3, FKBP4, FKBP5, FKBP6, FKBP7, FKBP8, FKBP9, FLCN, FLT3, FMN1, FMN2, FMNL1,
FN1, FOXB1, FOXB2, FRAT1, FRAT2, FRMPD2, FRRS1L, FRS2, FRS3, FSTL4, FSTL5, FUBP3, FXR1, FZD3, GAD2, GAK, GAPVD1, GCGR, GDF1, GDF10, GDF11, GDF15, GDF2, GDF3, GDF5,
GDF6, GDF7, GDF9, GEM, GIPR, GIT1, GLUL, GMNN, GNAO1, GNB1, GOLM1, GOPC, GPM6A, GPN2, GPR6, GRAP, GRAP2, GRAPL, GRB2, GRIA2, GRID2IP, GRIK2, GRIK3, GRIN1, GRIN2B,
GRIP1, GRIP2, GRK5, GRM1, GRM3, GRM4, GRM5, GYS1, GYS2, HACE1, HELZ2, HES3, HGS, HIPK2, HIPK4, HLX, HNF4G, HPCA, HPCAL4, HRAS, HRH3, HSD17B2, HSD17B6, HSP90AA1, HSP90AB1,
HSP90B1, HSPA8, HSPA9, HSPBP1, HSPG2, HTR5A, HUNK, IGDCC3, IGF1, IGF2, IGHV3-11, IGHV3-15, IGHV3-43D, IGHV4-38-2, IGLL5, IGSF3, IKBKB, IL16, IL17RD, IL1B, ILKAP, INA, ING5, INHA, INHBA,
INHBB, INHBC, INHBE, INPP5B, INPP5D, INPP5E, INPP5J, INPP5K, INPPL1, INS, INS-IGF2, IPCEF1, IPMK, IQGAP1, IQSEC1, IRS1, IRS2, IRS4, ITGA2B, ITGB3, ITSN1, ITSN2, JAKMIP1, JUN, JUNB,
JUND, KALRN, KAT5, KAT6A, KAT6B, KAT7, KAT8, KCNIP1, KCNIP2, KCNIP4, KCNJ3, KCNJ9, KDM6A, KDM6B, KDM7A, KDR, KIAA1549, KIAA1614, KIF16B, KIF19, KIF1A, KIF1B, KIF20A, KIF20B, KIF21A,
KIF23, KIF3A, KIF3C, KIF5A, KIF5C, KIF6, KIT, KLF4, KNDC1, KRAS, KSR1, LAMTOR3, LBX1, LBX2, LDB3, LEFTY1, LEFTY2, LEP, LHX4-AS1, LINGO1, LINGO2, LMNA, LMO3, LNX1, LNX2,
LONRF2, LRFN2, LRGUK, LRIT1, LRIT3, LRRC3B, LRRC49, LRRC4C, LRRC7, LRRC8C, LRRC8D, LRRTM1, LRRTM2, LRRTM3, LRTM2, LSP1, MACO1, MAGI2, MAGI3, MAP1B, MAP2K1, MAP2K2, MAP2K4, MAP2K5, MAP2K7,
MAP3K1, MAP3K13, MAP3K15, MAP3K3, MAP3K5, MAP3K6, MAP3K8, MAP6, MAPK1, MAPK10, MAPK11, MAPK12, MAPK13, MAPK14, MAPK15, MAPK3, MAPK4, MAPK6, MAPK7, MAPK8, MAPKAPK2, MARK3, MARK4, MAST1, MBP,
MC2R, MC3R, MC4R, MCF2L, MCF2L2, MCHR1, MCL1, MDK, MDM4, MED1, MED13L, MEF2A, MEF2D, MELK, METTL15, MIB1, MIB2, MINK1, MMD2, MOBP, MOCS3, MPDZ, MPP2, MPP3, MPRIP,
MRAS, MRPL16, MSTN, MT4, MTHFD2, MTHFD2L, MTOR, MTX3, MYC, MYSM1, MYT1L, NAIF1, NAP1L2, NAP1L3, NCALD, NDRG1, NDRG3, NEFL, NEFM, NEGR1, NELFB, NEURL1, NEUROD1, NFE2L3, NFYA,
NFYB, NGF, NHERF1, NHERF2, NHERF4, NIM1K, NKX1-1, NKX1-2, NME1, NME8, NMNAT2, NODAL, NPAS3, NPM1, NRAS, NRXN1, NTF3, NTF4, NTRK2, NTRK3, NTSR2, NUDT10, NUMB, NUMBL, NXPE1,
OCRL, OPCML, OS9, PABPC1L2B, PADI1, PADI3, PADI6, PAG1, PAK1, PAK2, PAK3, PAK4, PAK5, PALS2, PAN3, PAPSS1, PARD3, PARD3B, PARD6A, PARD6B, PARD6G, PARK7, PASK, PATJ, PBRM1,
PCLO, PCSK1, PCSK2, PDE4A, PDE4B, PDE4D, PDE6B, PDGFRB, PDP1, PDP2, PDPK1, PDZD11, PDZD2, PDZD7, PDZK1, PEBP1, PEMT, PHB2, PHF7, PHLPP2, PI4KB, PICALM, PIDD1, PIGA, PIK3C2B,
PIK3C2G, PIK3C3, PIK3CA, PIK3CB, PIK3CD, PIK3CG, PIK3R1, PIM1, PIM2, PIM3, PIN1, PIP4K2B, PJA2, PKLR, PKM, PLA2G3, PLA2G4A, PLA2G4B, PLA2G4C, PLA2G4D, PLA2G4E, PLA2G4F, PLCB1, PLCB2, PLCB3,
PLCB4, PLCD1, PLCD3, PLCD4, PLCE1, PLCG1, PLCG2, PLCH1, PLCH2, PLCL1, PLCL2, PLCZ1, PLD5, PLK5, POLR3B, PP2D1, PPEF1, PPEF2, PPIH, PPM1A, PPM1B, PPM1D, PPM1E, PPM1F, PPM1G,
PPM1K, PPM1L, PPM1N, PPP1CA, PPP1CB, PPP1CC, PPP1R12A, PPP1R12B, PPP1R12C, PPP2CA, PPP2CB, PPP2R2A, PPP2R2B, PPP2R2C, PPP2R2D, PPP2R3A, PPP2R3B, PPP2R3C, PPP2R5A, PPP2R5B, PPP2R5C, PPP2R5D, PPP2R5E, PPP3CA, PPP3CB,
PPP3CC, PPP4C, PPP5C, PPP5D1P, PPP6C, PPTC7, PREX2, PRKAA1, PRKAA2, PRKACA, PRKACB, PRKACG, PRKAG1, PRKCG, PROKR1, PSD2, PSMD7, PTEN, PTPN1, PTPN11, PTPN12, PTPN13, PTPN14, PTPN18, PTPN2,
PTPN20, PTPN21, PTPN22, PTPN23, PTPN3, PTPN4, PTPN5, PTPN6, PTPN7, PTPN9, PTPRA, PTPRB, PTPRC, PTPRD, PTPRE, PTPRF, PTPRG, PTPRH, PTPRJ, PTPRK, PTPRM, PTPRN, PTPRN2, PTPRO, PTPRQ,
PTPRR, PTPRS, PTPRT, PTPRU, PTPRZ1, PVALB, QKI, RAB11A, RAB11B, RAB12, RAB14, RAB25, RAB2A, RAB2B, RAB39A, RAB39B, RAB42, RAB4A, RAB4B, RABGEF1, RABGGTB, RABL2A, RABL2B, RAC1, RAC2,
RAC3, RACGAP1, RAD51, RAD51B, RAD51C, RAD51D, RAF1, RALA, RALB, RALBP1, RALGDS, RALGPS1, RALGPS2, RALYL, RAP1A, RAP1B, RAP1GDS1, RAP2A, RAP2B, RAP2C, RAPGEF1, RAPGEF3, RAPGEFL1, RASD1, RASD2,
RASGEF1B, RASGRF1, RASGRF2, RASGRP1, RASGRP2, RASGRP3, RASGRP4, RASL10A, RASL10B, RASL11A, RASL11B, RASL12, RBFOX1, RBFOX3, RBM15, RBM15B, RDH16, RDH5, REM1, REM2, RERE, RERG, RERGL, RESP18, RET,
RGL1, RGL2, RGL3, RGL4, RGS1, RGS10, RGS11, RGS12, RGS13, RGS14, RGS16, RGS17, RGS18, RGS19, RGS2, RGS20, RGS21, RGS22, RGS3, RGS4, RGS5, RGS6, RGS7, RGS8, RGS9,
RHBDL1, RHBDL2, RHBDL3, RHEB, RHEBL1, RHOA, RHOB, RHOBTB1, RHOBTB2, RHOBTB3, RHOC, RHOD, RHOF, RHOG, RHOH, RHOJ, RHOQ, RHOT1, RHOT2, RHOU, RHOV, RIMS2, RIT1, RIT2, RND1,
RND2, RND3, RNPEPL1, RPAP3, RPL10, RPL10L, RPS6, RPS6KB1, RPTOR, RRAD, RRAS, RRAS2, SACK1A, SAMD12, SAMD5, SAMSN1, SASH1, SASH3, SCAI, SCGN, SCN2A, SCN2B, SCN3B, SCRT1, SCYL1,
SDF2, SDF2L1, SDR9C7, SEC16B, SEC24C, SEC24D, SEPHS1, SEPHS2, SESN3, SEZ6, SFN, SGK3, SH2B1, SH2D1A, SH2D1B, SH3D19, SH3GL2, SH3RF3, SHANK1, SHANK2, SHC1, SHC2, SHC3, SHC4, SHOC2,
SIL1, SIM1, SIRT1, SKP1, SLC11A1, SLC11A2, SLC12A5, SLC14A2, SLC24A2, SLC27A1, SLC27A2, SLC27A3, SLC27A4, SLC27A5, SLC27A6, SLC2A9, SLC32A1, SLC35A3, SLC6A17, SLC7A14, SLC9A1, SLC9A2, SLC9A3, SLC9A4, SLC9A5,
SLIT1, SLK, SMARCA2, SMARCA4, SMG1, SNAP91, SNCA, SNCB, SNCG, SND1, SORBS3, SOS1, SOS2, SPECC1, SPEN, SPPL2C, SPRY2, SPTAN1, SPTBN1, SPTBN2, SRC, SRGAP3, SRSF7, SSBP2, SSBP3,
SSH1, SSH2, SSH3, SSR3, SSTR2, ST8SIA3, STAT3, STAT5A, STAT5B, STK10, STK11, STK40, STMN4, STXBP5, STXBP5L, STXBP6, STYX, SUGT1, SUPT6H, SYN1, SYN2, SYNGAP1, SYNJ1, SYNJ2, SYNJ2BP,
SYT1, SYT13, SYT14, SYT16, SYT2, SYT4, TAB1, TAF7, TAF7L, TAMALIN, TAS1R2, TBC1D1, TBC1D4, TBKBP1, TBR1, TENT4A, TGFB1, TGFB2, TGFB3, THRAP3, TLN1, TLX1, TLX2, TLX3, TMEM109,
TMEM117, TMEM132A, TMEM132B, TMEM132C, TMEM132D, TMEM132E, TNIK, TNK1, TNK2, TNR, TNS1, TNS2, TNS3, TP53, TP53RK, TPTE, TPTE2, TRAF3, TRAF4, TRAF7, TRAK1, TRAP1, TRIB1, TRIB2, TRIB3,
TRIM23, TRIM24, TRIO, TRRAP, TSC2, TSPYL1, TSSK1B, TSSK2, TSSK3, TSSK4, TSSK6, TTBK1, TTC28, TUB, UAP1, UAP1L1, UBE2A, UBE2B, UBE2C, UBE2D1, UBE2D2, UBE2D3, UBE2D4, UBE2E1, UBE2E2,
UBE2E3, UBE2G1, UBE2I, UBE2J1, UBE2K, UBE2L3, UBE2L6, UBE2N, UBE2O, UBE2Q1, UBE2Q2, UBE2R2, UBE2S, UBE2T, UBE2U, UBE2W, UBE2Z, UGP2, UNC79, USH1C, USP12, USP32, USP46, USP47, USP9X,
VAV1, VAV2, VAV3, VCL, VDR, VENTX, VPREB1, VPS35, VRK2, VSIG10, VSNL1, VSTM2A, VWF, WAS, WASL, WDR64, WDTC1, WEE2, WHRN, WIZ, WSB2, XIAP, XRCC3, YWHAB, YWHAE,
YWHAG, YWHAH, YWHAQ, YWHAZ, ZBED1, ZBED4, ZBED6, ZBTB21, ZC3HAV1, ZDHHC22, ZFAND3, ZFAND4, ZFAND5, ZFAND6, ZFP69, ZFP69B, ZFYVE1, ZFYVE19, ZMYND8, ZNF618, ZNF622, ZNF75A, ZNF75D, ZNF827
